Organism: Homo sapiens
Source: Enrichr library lncHUB lncRNA Co-Expression
Set type: genes whose expression correlates most with the named gene across public RNA-seq samples
Resource: https://amp.pharm.mssm.edu/lnchub/

Genes (100):
- PHF2 (PHD finger protein 2)
- CLASP2 (cytoplasmic linker associated protein 2)
- DNAJC18 (DnaJ heat shock protein family (Hsp40) member C18)
- GOLM2 (golgi membrane protein 2)
- FYN (FYN proto-oncogene, Src family tyrosine kinase)
- SBF2 (SET binding factor 2)
- ARNT2 (aryl hydrocarbon receptor nuclear translocator 2)
- MAGI2 (membrane associated guanylate kinase, WW and PDZ domain containing 2)
- WDR48 (WD repeat domain 48)
- GPM6B (glycoprotein M6B)
- QKI (QKI, KH domain containing RNA binding)
- GPM6A (glycoprotein M6A)
- CGGBP1 (CGG triplet repeat binding protein 1)
- BBS2 (Bardet-Biedl syndrome 2)
- SERINC1 (serine incorporator 1)
- ADD1 (adducin 1)
- ZFR (zinc finger RNA binding protein)
- NR2C2 (nuclear receptor subfamily 2 group C member 2)
- MKRN2 (makorin ring finger protein 2)
- CCDC121 (coiled-coil domain containing 121)
- BMERB1 (bMERB domain containing 1)
- SPAG9 (sperm associated antigen 9)
- MRPS25 (mitochondrial ribosomal protein S25)
- RBSN (rabenosyn, RAB effector)
- MAP4 (microtubule associated protein 4)
- POMGNT2 (protein O-linked mannose N-acetylglucosaminyltransferase 2 (beta 1,4-))
- TBC1D5 (TBC1 domain family member 5)
- METTL6 (methyltransferase 6, tRNA N3-cytidine)
- DCLK2 (doublecortin like kinase 2)
- PJA2 (praja ring finger ubiquitin ligase 2)
- RTN3 (reticulon 3)
- ADAM22 (ADAM metallopeptidase domain 22)
- ARPP19 (cAMP regulated phosphoprotein 19)
- THUMPD3 (THUMP domain 3 tRNA guanosine methyltransferase)
- ZMYND11 (zinc finger MYND-type containing 11)
- GNPDA2 (glucosamine-6-phosphate deaminase 2)
- DPP8 (dipeptidyl peptidase 8)
- WASF3 (WASP family member 3)
- ZHX3 (zinc fingers and homeoboxes 3)
- ANKFY1 (ankyrin repeat and FYVE domain containing 1)
- CAPN7 (calpain 7)
- KIDINS220 (kinase D interacting substrate 220)
- NR1D2 (nuclear receptor subfamily 1 group D member 2)
- KAT2B (lysine acetyltransferase 2B)
- FAM168A (family with sequence similarity 168 member A)
- EAF1 (ELL associated factor 1)
- TOP2B (DNA topoisomerase II beta)
- ZNF441 (zinc finger protein 441)
- DENND5A (DENN domain containing 5A)
- TRIM23 (tripartite motif containing 23)
- ZDHHC15 (zDHHC palmitoyltransferase 15)
- KIAA1143 (KIAA1143)
- STX12 (syntaxin 12)
- JAM2 (junctional adhesion molecule 2)
- SETD5 (SET domain containing 5)
- KIF1B (kinesin family member 1B)
- ZNF501 (zinc finger protein 501)
- RNF180 (ring finger protein 180)
- GPRC5B (G protein-coupled receptor class C group 5 member B)
- SPTAN1 (spectrin alpha, non-erythrocytic 1)
- ZNF621 (zinc finger protein 621)
- RABGAP1 (RAB GTPase activating protein 1)
- MPDZ (multiple PDZ domain crumbs cell polarity complex component)
- ZEB1 (zinc finger E-box binding homeobox 1)
- SPARCL1 (SPARC like 1)
- PTPRA (protein tyrosine phosphatase receptor type A)
- SYT11 (synaptotagmin 11)
- CRBN (cereblon)
- TASOR (transcription activation suppressor)
- RNF38 (ring finger protein 38)
- PNPLA8 (patatin like domain 8, phospholipase A2)
- PTPN11 (protein tyrosine phosphatase non-receptor type 11)
- APPL1 (adaptor protein, phosphotyrosine interacting with PH domain and leucine zipper 1)
- SEPTIN8 (septin 8)
- SLC35A5 (solute carrier family 35 member A5)
- CTNND2 (catenin delta 2)
- PEX12 (peroxisomal biogenesis factor 12)
- FBXW11 (F-box and WD repeat domain containing 11)
- SEPTIN2 (septin 2)
- GMFB (glia maturation factor beta)
- PPP2CB (protein phosphatase 2 catalytic subunit beta)
- MATR3 (matrin 3)
- AZI2 (5-azacytidine induced 2)
- PAFAH1B1 (platelet activating factor acetylhydrolase 1b regulatory subunit 1)
- CIPC (CLOCK interacting pacemaker)
- ZFP37 (ZFP37 zinc finger protein)
- SEPTIN7 (septin 7)
- APC (APC regulator of Wnt signaling pathway)
- ZBTB47 (zinc finger and BTB domain containing 47)
- ABI2 (abl interactor 2)
- NEK4 (NIMA related kinase 4)
- FAM199X (family with sequence similarity 199, X-linked)
- RFTN2 (raftlin family member 2)
- RAB5A (RAB5A, member RAS oncogene family)
- VEZF1 (vascular endothelial zinc finger 1)
- DYNC1LI2 (dynein cytoplasmic 1 light intermediate chain 2)
- SALL2 (spalt like transcription factor 2)
- RTL6 (retrotransposon Gag like 6)
- FBXL17 (F-box and leucine rich repeat protein 17)
- PRDM5 (PR/SET domain 5)

Gene set: FGD5-AS1
